HNRNPU (Homo sapiens): relations recorded in curated interaction databases (part 1 of 2)

HNRNPU interacts with AAR2 (BioGRID) [PMID 28515276]; AATF (IntAct/BioGRID) [PMID 26496610]; ABCF1 (BioGRID) [PMID 22863883]; ABCF2 (BioGRID) [PMID 35831314]; ACBD3 (BioGRID) [PMID 35831314]; ACE (IntAct) [PMID 24502978]; ACE2 (BioGRID) [PMID 36057605, 36584595]; ACOT7 (IntAct) [PMID 24502978]; ACSBG1 (IntAct) [PMID 24502978]; ACTB (BIND/BioGRID/HPRD) [PMID 15711563, 18710935, 35831314]; ACTG1 (BioGRID) [PMID 35831314]; ACTN4 (BioGRID) [PMID 35831314]; ACTR1A (BioGRID) [PMID 35831314]; ADAR (IntAct) [PMID 22810585]; ADRB2 (BioGRID) [PMID 23798571]; AGO1 (IntAct/BioGRID) [PMID 17932509]; AGO2 (IntAct/BioGRID) [PMID 17932509, 35831314]; AGR2 (BioGRID) [PMID 30575818]; AHCY (BioGRID) [PMID 35831314]; AHSA1 (IntAct/BioGRID) [PMID 24502978, 26693507]; AICDA (BioGRID) [PMID 34983926]; AIMP2 (BioGRID) [PMID 35546148]; AK1 (IntAct/BioGRID) [PMID 30021884]; ALYREF (IntAct/BioGRID) [PMID 26496610]; AMOTL1 (HPRD) [PMID 16055720].
HNRNPU interacts with ANGEL2 (BioGRID) [PMID 33961781]; ANLN (BioGRID) [PMID 31586073]; AP2A1 (BioGRID) [PMID 35831314]; APEX1 (BioGRID) [PMID 28986522]; API5 (BioGRID) [PMID 27684187, 35831314]; APOBEC3F (BioGRID) [PMID 33961781]; AR (BioGRID) [PMID 32814769]; ARAF (BioGRID) [PMID 29777862]; ARFGEF1 (IntAct/BioGRID) [PMID 30021884]; ARHGAP24 (BioGRID) [PMID 36168627]; ARID1A (HPRD) [PMID 16055720]; ARIH2 (BioGRID) [PMID 31253590]; ARMC12 (BioGRID) [PMID 30026490]; ARMC6 (BioGRID) [PMID 35831314]; ARRB1 (IntAct/BioGRID) [PMID 17620599]; ARRB2 (IntAct/BioGRID) [PMID 17620599]; ASAH1 (BioGRID) [PMID 35831314]; ASXL1 (BioGRID) [PMID 36180891]; ASXL2 (BioGRID) [PMID 36180891]; ASXL3 (BioGRID) [PMID 36180891]; ATAD2 (IntAct) [PMID 24502978]; ATF1 (BioGRID) [PMID 22863883, 25192599, 29884807, 35271311, 35831314]; ATP5F1A (BioGRID) [PMID 26344197]; ATP6V1B1 (BioGRID) [PMID 22939629]; ATRNL1 (IntAct/BioGRID) [PMID 30021884].
HNRNPU interacts with ATXN2 (BioGRID) [PMID 35831314]; ATXN3 (BioGRID) [PMID 30455355]; AURKA (BioGRID) [PMID 23443559, 25986610]; AURKB (BioGRID) [PMID 23443559]; AVEN (IntAct/BioGRID) [PMID 26496610]; BAG1 (BioGRID) [PMID 34428256]; BAG2 (IntAct) [PMID 18457437]; BAG3 (BioGRID) [PMID 23824909]; BAG5 (BioGRID) [PMID 32850835]; BAIAP2L1 (IntAct/BioGRID) [PMID 30021884]; BAP1 (BioGRID) [PMID 35446349]; BAZ1B (IntAct/BioGRID) [PMID 26496610]; BCCIP (IntAct/BioGRID) [PMID 26496610]; BCL2L1 (BioGRID) [PMID 27684187]; BGLT3 (BioGRID) [PMID 32347575]; BIRC3 (BioGRID) [PMID 30948266]; BIRC6 (BioGRID) [PMID 35831314]; BMP4 (BioGRID) [PMID 27684187]; BRCA1 (BioGRID) [PMID 26831064]; BRD4 (BioGRID) [PMID 31239290]; BRD7 (BioGRID) [PMID 30940648]; BRF1 (BioGRID) [PMID 30413534]; BRIX1 (IntAct/BioGRID) [PMID 26496610, 30021884]; BTF3 (BioGRID) [PMID 33644029]; BTF3L4 (BioGRID) [PMID 26344197].
HNRNPU interacts with BTRC (BioGRID/HPRD) [PMID 11850407, 20797629, 25332235, 25900982, 27861801, 33961781 and 1 more]; C12orf43 (IntAct/BioGRID) [PMID 26496610]; C18orf21 (IntAct/BioGRID) [PMID 26496610]; C19orf53 (IntAct/BioGRID) [PMID 26496610]; C1QBP (IntAct/BioGRID) [PMID 28565870, 35831314]; CACNA2D1 (IntAct/BioGRID) [PMID 26496610]; CAD (HPRD) [PMID 16055720]; CALCOCO2 (BioGRID) [PMID 33545068]; CALR (BioGRID) [PMID 26344197]; CAND1 (IntAct/BioGRID) [PMID 21145461]; CAPZB (BioGRID) [PMID 35271311]; CASP3 (HPRD) [PMID 10671544]; CASP8 (IntAct) [PMID 34591642]; CBX1 (BioGRID) [PMID 35831314]; CBX8 (IntAct/BioGRID) [PMID 26496610]; CCDC137 (IntAct/BioGRID) [PMID 26496610]; CCDC178 (IntAct/BioGRID) [PMID 30021884]; CCDC8 (BioGRID) [PMID 24711643]; CCDC86 (IntAct/BioGRID) [PMID 26496610]; CCNF (BioGRID) [PMID 33729478, 36114006]; CCR1 (IntAct/BioGRID) [PMID 30021884]; CD247 (IntAct) [PMID 24502978]; CD5 (DIP/HPRD) [PMID 9079809]; CD81 (BioGRID) [PMID 23463506]; CDC20 (BioGRID) [PMID 35954396].
HNRNPU interacts with CDC42BPA (IntAct/BioGRID) [PMID 30021884]; CDC5L (IntAct/BioGRID) [PMID 20467437, 35831314]; CDCA4 (IntAct/BioGRID) [PMID 26496610]; CDK2 (BioGRID) [PMID 21319273]; CDK5RAP2 (IntAct) [PMID 35709258]; CDK7 (BioGRID) [PMID 10490622, 17643375]; CDK9 (BioGRID) [PMID 17643375, 26209609]; CDKN2A (IntAct/BioGRID) [PMID 21988832]; CDKN2AIP (IntAct/BioGRID) [PMID 26496610]; CEBPZ (IntAct/BioGRID) [PMID 26496610]; CELF1 (BioGRID) [PMID 29395067]; CENPA (IntAct/DIP/BioGRID) [PMID 20080577]; CENPV (IntAct/BioGRID) [PMID 26496610]; CENPW (BioGRID) [PMID 27861801]; CEP135 (IntAct) [PMID 35709258]; CEP170 (IntAct) [PMID 35709258]; CEP192 (IntAct) [PMID 35709258]; CEP250 (BioGRID) [PMID 23443559]; CEP57 (BioGRID) [PMID 23443559]; CEP63 (IntAct) [PMID 35709258]; CEP70 (BioGRID) [PMID 23443559]; CEP76 (BioGRID) [PMID 23443559]; CFDP1 (HPRD) [PMID 16055720]; CFLAR (IntAct) [PMID 24502978]; CFTR (IntAct) [PMID 29924966, 36012204].
HNRNPU interacts with CHD1 (IntAct/BioGRID) [PMID 26496610]; CHD3 (BioGRID) [PMID 28977666]; CHD4 (BioGRID) [PMID 28977666, 35831314]; CHEK2 (IntAct/BioGRID) [PMID 23178491]; CHMP4B (BioGRID) [PMID 31586073]; CHTF18 (HPRD) [PMID 16055720]; CIC (BioGRID) [PMID 29844126]; CIT (BioGRID) [PMID 31586073]; CKB (BioGRID) [PMID 35831314]; CLTCL1 (BioGRID) [PMID 33961781]; CMTR1 (BioGRID) [PMID 30320910]; CNGA3 (IntAct/BioGRID) [PMID 30021884]; COPB2 (BioGRID) [PMID 35831314]; COPS5 (IntAct/BioGRID) [PMID 21145461]; CPLANE1 (IntAct/BioGRID) [PMID 30021884]; CPSF1 (HPRD) [PMID 16055720]; CPSF6 (BioGRID/HPRD) [PMID 16055720, 35271311]; CR2 (BIND/HPRD) [PMID 7753047]; CRBN (BioGRID) [PMID 26990986]; CRY1 (IntAct/BioGRID) [PMID 23133559, 25756610]; CSDE1 (BioGRID) [PMID 35831314]; CTBP1 (IntAct) [PMID 31041561]; CTCF (BioGRID) [PMID 30459231, 35954396]; CTNNB1 (BioGRID) [PMID 27684187]; CUL1 (IntAct/BioGRID) [PMID 21145461].
HNRNPU interacts with CUL2 (IntAct/BioGRID) [PMID 21145461]; CUL3 (IntAct/BioGRID) [PMID 21145461, 35563538]; CUL5 (IntAct/BioGRID) [PMID 21145461]; CUL7 (BioGRID) [PMID 24711643]; CYLD (BioGRID) [PMID 27591049]; DAP3 (IntAct/BioGRID) [PMID 26496610, 33961781, 35271311]; DBT (IntAct/BioGRID) [PMID 30021884]; DCPS (BioGRID) [PMID 29478914]; DCTN1 (BioGRID) [PMID 35831314]; DCTN2 (BioGRID) [PMID 35831314]; DCTN4 (BioGRID) [PMID 35831314]; DCTN5 (BioGRID) [PMID 35831314]; DCUN1D1 (IntAct/BioGRID) [PMID 21145461]; DDB1 (BioGRID) [PMID 35831314]; DDRGK1 (BioGRID) [PMID 32807901]; DDX1 (BioGRID) [PMID 22863883, 35831314]; DDX17 (DIP/BioGRID/HPRD) [PMID 15848144, 20080577, 35831314]; DDX18 (IntAct/BioGRID) [PMID 26496610]; DDX21 (IntAct/BioGRID) [PMID 26496610, 35271311]; DDX23 (BioGRID/HPRD) [PMID 15848144, 35831314]; DDX24 (IntAct/BioGRID) [PMID 26496610, 35864588]; DDX27 (IntAct/BioGRID) [PMID 26496610]; DDX31 (BioGRID) [PMID 26496610]; DDX39A (BioGRID) [PMID 35831314]; DDX39B (BioGRID) [PMID 32989256].
HNRNPU interacts with DDX3X (DIP/BioGRID/HPRD) [PMID 16055720, 20080577, 35831314]; DDX41 (IntAct) [PMID 25920683]; DDX47 (IntAct/BioGRID) [PMID 26496610]; DDX5 (IntAct/DIP/BioGRID/HPRD) [PMID 15848144, 20080577, 26496610, 35271311, 35831314]; DDX50 (IntAct/BioGRID) [PMID 26496610]; DDX54 (IntAct/BioGRID) [PMID 26496610]; DDX6 (BioGRID) [PMID 35271311]; DGCR8 (BioGRID) [PMID 17765891]; DHX15 (BioGRID) [PMID 35831314]; DHX29 (IntAct/BioGRID) [PMID 26496610]; DHX30 (IntAct/BioGRID/HPRD) [PMID 16055720, 26496610]; DHX33 (IntAct/BioGRID) [PMID 26496610]; DHX36 (BioGRID) [PMID 33961781]; DHX9 (IntAct/BioGRID/HPRD) [PMID 15848144, 21849455, 22751105, 22863883, 24502978, 26496610 and 2 more]; DIAPH1 (HPRD) [PMID 16055720]; DICER1 (IntAct) [PMID 21858095]; DIDO1 (BioGRID) [PMID 30931476]; DIMT1 (IntAct/BioGRID) [PMID 22863883, 26496610, 27684187]; DLG1 (IntAct/BioGRID) [PMID 30021884]; DNAH1 (IntAct/BioGRID) [PMID 30021884]; DNASE1L3 (IntAct) [PMID 24502978]; DNHD1 (IntAct) [PMID 24502978]; DOT1L (BioGRID) [PMID 20431927, 35850772]; DSP (DIP) [PMID 20080577]; DTX3 (BioGRID) [PMID 33403043].
HNRNPU interacts with DUX4 (IntAct/BioGRID) [PMID 26816005]; DYRK2 (BioGRID) [PMID 19287380]; E2F3 (IntAct) [PMID 22157815]; EBNA1BP2 (IntAct/BioGRID) [PMID 26496610]; EBPL (IntAct/BioGRID) [PMID 30021884]; ECT2 (BioGRID) [PMID 31586073]; EED (BioGRID) [PMID 24457600]; EEF1A1 (BioGRID/HPRD) [PMID 12840015, 35831314]; EEF1G (IntAct/BioGRID/HPRD) [PMID 12840015, 24502978, 35831314]; EEFSEC (IntAct/BioGRID) [PMID 26496610]; EFTUD2 (BioGRID/HPRD) [PMID 15848144, 22939629, 28515276, 35831314]; EIF2B1 (IntAct/BioGRID) [PMID 26496610]; EIF2B2 (BioGRID) [PMID 22863883]; EIF2B3 (BioGRID) [PMID 22863883]; EIF2B4 (IntAct/BioGRID) [PMID 26496610]; EIF3A (IntAct/BioGRID) [PMID 30021884]; EIF3C (BioGRID) [PMID 22863883]; EIF3D (BioGRID) [PMID 22863883]; EIF3E (IntAct/BioGRID) [PMID 26496610]; EIF3F (BioGRID) [PMID 31527668]; EIF3H (BioGRID) [PMID 32269044]; EIF3J (BioGRID) [PMID 26344197]; EIF4A1 (DIP) [PMID 20080577]; EIF4A3 (BioGRID) [PMID 22939629, 23084401]; EIF4B (BioGRID) [PMID 29228324].
HNRNPU interacts with EIF5A (IntAct) [PMID 24502978]; EIF6 (BioGRID) [PMID 22939629]; ELAVL1 (BioGRID/HPRD) [PMID 12855701, 15848144, 29395067, 35271311, 35831314]; ELL (HPRD) [PMID 10490622]; ELP1 (BioGRID) [PMID 35831314]; EMC9 (BioGRID) [PMID 35271311]; EMD (BioGRID) [PMID 17620012, 23443559]; EME1 (IntAct/BioGRID) [PMID 26496610]; EP300 (BioGRID/HPRD) [PMID 11909954, 33742100]; EPRS1 (BioGRID/HPRD) [PMID 16055720, 35831314]; ERCC6 (IntAct/BioGRID) [PMID 26030138, 26496610]; ERG (BioGRID) [PMID 21575865, 24591637]; ESF1 (IntAct/BioGRID) [PMID 26496610]; ESPL1 (IntAct/BioGRID) [PMID 26496610]; ESR1 (IntAct) [PMID 21182205]; EWSR1 (IntAct/BioGRID) [PMID 24502978, 35831314]; EXOC7 (IntAct/BioGRID) [PMID 30021884]; EXOSC10 (IntAct/BioGRID) [PMID 26496610]; EXOSC4 (IntAct/BioGRID) [PMID 26496610]; EZH2 (BioGRID) [PMID 36517590]; FAF1 (BioGRID) [PMID 28443643]; FAM120A (IntAct/BioGRID) [PMID 26496610]; FAM120C (IntAct/BioGRID) [PMID 26496610]; FANCD2 (BioGRID) [PMID 31180492]; FASTKD2 (BioGRID) [PMID 33961781].
HNRNPU interacts with FBL (IntAct/BioGRID/HPRD) [PMID 15848144, 26496610]; FBP1 (BioGRID) [PMID 32041737]; FBXL6 (IntAct/BioGRID) [PMID 26496610]; FBXO34 (BioGRID) [PMID 36285453]; FBXO7 (BioGRID) [PMID 27503909]; FBXW11 (IntAct/BioGRID) [PMID 25332235, 25515538, 25900982, 28514442, 33961781]; FCF1 (IntAct/BioGRID) [PMID 26496610]; FES (IntAct) [PMID 31585087]; FGD6 (IntAct/BioGRID) [PMID 30021884]; FKBP3 (BioGRID) [PMID 22863883]; FLII (BioGRID) [PMID 35831314]; FLNA (DIP) [PMID 20080577]; FMR1 (IntAct) [PMID 32525608]; FN1 (BioGRID) [PMID 19738201]; FNDC3A (BioGRID) [PMID 32963011]; FOCAD (IntAct/BioGRID) [PMID 26496610]; FRY (IntAct/BioGRID) [PMID 30021884]; FTSJ3 (IntAct/BioGRID) [PMID 22939629, 26496610]; FUS (IntAct/BioGRID) [PMID 22863883, 25192599, 27460707, 29884807, 35271311, 35831314]; FZR1 (BioGRID) [PMID 33306668]; G3BP1 (BioGRID) [PMID 22863883]; GABARAP (IntAct) [PMID 20562859]; GABARAPL1 (IntAct) [PMID 20562859]; GABARAPL2 (IntAct) [PMID 20562859]; GADD45GIP1 (BioGRID) [PMID 33961781].
HNRNPU interacts with GALE (BioGRID) [PMID 27684187]; GAN (BioGRID) [PMID 26460568]; GANAB (BioGRID) [PMID 35831314]; GAPDH (BioGRID) [PMID 35831314]; GAS7 (IntAct/BioGRID) [PMID 16055720, 26506240]; GK3 (IntAct) [PMID 30021884]; GLDC (BioGRID) [PMID 34244482]; GLUL (BioGRID) [PMID 35831314]; GLYR1 (IntAct/BioGRID) [PMID 26496610]; GNL2 (IntAct/BioGRID) [PMID 26496610]; GNL3 (IntAct/BioGRID) [PMID 26496610]; GNL3L (IntAct/BioGRID) [PMID 26496610]; GNPTAB (IntAct/BioGRID) [PMID 30021884]; GOLGA8CP (IntAct/BioGRID) [PMID 30021884]; GOLGB1 (IntAct/BioGRID) [PMID 30021884]; GPC1 (BioGRID) [PMID 27576135]; GPN1 (BioGRID) [PMID 17643375]; GRB2 (IntAct/BioGRID) [PMID 12577067, 19380743]; GRIN1 (HPRD) [PMID 10862698]; GRIN2D (HPRD) [PMID 10862698]; GRK5 (BioGRID) [PMID 22952844]; GSK3A (BioGRID) [PMID 27684187]; GSK3B (BioGRID) [PMID 30711629]; GSPT1 (BioGRID) [PMID 35271311]; GTF2F1 (BioGRID) [PMID 10490622, 15711563, 35831314].
HNRNPU interacts with GTF2H1 (HPRD) [PMID 10490622]; GTF3C1 (BioGRID) [PMID 22939629]; GTPBP2 (IntAct/BioGRID) [PMID 26496610]; GTPBP4 (IntAct/BioGRID) [PMID 26496610]; H1-0 (IntAct/BioGRID) [PMID 30021884]; H1-1 (BioGRID) [PMID 35831314]; H1-10 (IntAct/BioGRID/HPRD) [PMID 15848144, 26496610]; H1-2 (HPRD) [PMID 15848144]; H1-5 (IntAct/BioGRID) [PMID 26496610]; H2AZ2 (IntAct) [PMID 24502978]; H2BC13 (IntAct/BioGRID) [PMID 26496610]; H2BC21 (IntAct/BioGRID) [PMID 30021884]; H3-4 (IntAct/BioGRID) [PMID 30021884]; H4C1 (IntAct/BioGRID) [PMID 24502978, 30804502]; H4C11 (IntAct/BioGRID) [PMID 24502978, 30804502]; H4C12 (IntAct/BioGRID) [PMID 24502978, 30804502]; H4C13 (IntAct/BioGRID) [PMID 24502978, 30804502]; H4C14 (IntAct/BioGRID) [PMID 24502978, 30804502]; H4C15 (IntAct/BioGRID) [PMID 24502978, 30804502]; H4C16 (IntAct/BioGRID) [PMID 24502978, 30804502]; H4C2 (IntAct/BioGRID) [PMID 24502978, 30804502]; H4C3 (IntAct/BioGRID) [PMID 24502978, 30804502]; H4C4 (IntAct/BioGRID) [PMID 24502978, 30804502]; H4C5 (IntAct/BioGRID) [PMID 24502978, 30804502]; H4C6 (IntAct/BioGRID) [PMID 24502978, 30804502].
HNRNPU interacts with H4C8 (IntAct/BioGRID) [PMID 24502978, 30804502]; H4C9 (IntAct/BioGRID) [PMID 24502978, 30804502]; HAUS2 (BioGRID) [PMID 23443559]; HDAC1 (BioGRID) [PMID 35831314]; HDAC2 (BioGRID) [PMID 35831314]; HDAC4 (BioGRID) [PMID 27684187]; HDAC6 (BioGRID) [PMID 26643866, 35676659]; HDGF (IntAct/BioGRID) [PMID 21907836, 35831314]; HERC5 (IntAct/BioGRID) [PMID 26496610]; HEXIM1 (BioGRID) [PMID 29845934]; HJURP (DIP) [PMID 20080577]; HMGB1 (IntAct/BioGRID) [PMID 29721183, 31694235]; HNRNPA0 (IntAct/BioGRID) [PMID 22939629, 26496610, 35271311]; HNRNPA1 (IntAct/BioGRID/HPRD) [PMID 15848144, 22863883, 22939629, 25324306, 26496610, 34079125 and 1 more]; HNRNPA2B1 (IntAct/BioGRID/HPRD) [PMID 15848144, 26496610, 35271311, 35831314]; HNRNPA3 (IntAct/BioGRID/HPRD) [PMID 15848144, 22939629, 24502978, 35831314]; HNRNPAB (IntAct/BioGRID) [PMID 26496610, 35271311, 35831314]; HNRNPC (IntAct/BioGRID/HPRD) [PMID 15848144, 26496610, 35271311]; HNRNPCL2 (IntAct) [PMID 24502978]; HNRNPD (IntAct/BioGRID) [PMID 22365833, 26318153, 26496610, 30021884, 35271311, 35831314]; HNRNPDL (IntAct/BioGRID) [PMID 26496610, 35271311, 35831314]; HNRNPH1 (IntAct/BioGRID) [PMID 17643375, 24502978, 26760575, 35271311, 35831314]; HNRNPH3 (IntAct/BioGRID) [PMID 22365833]; HNRNPK (IntAct/BioGRID/HPRD) [PMID 15848144, 16055720, 22939629, 26344197, 33174841, 35831314]; HNRNPL (IntAct/BioGRID/HPRD) [PMID 15848144, 16055720, 26496610, 33174841, 35271311, 35831314].
HNRNPU interacts with HNRNPM (BioGRID) [PMID 35831314]; HNRNPR (IntAct/BioGRID/HPRD) [PMID 15848144, 26496610, 33961781, 35831314]; HNRNPUL1 (BioGRID) [PMID 35831314]; HP1BP3 (IntAct/BioGRID) [PMID 26496610]; HSD17B4 (IntAct/BioGRID) [PMID 26496610]; HSF1 (BioGRID) [PMID 35831314, 36339263]; HSP90AB1 (BioGRID) [PMID 35831314]; HSP90B1 (BioGRID) [PMID 26344197]; HSPA1A (BioGRID) [PMID 32687490, 35831314]; HSPA1B (BioGRID) [PMID 32687490, 35831314]; HSPA5 (BioGRID/HPRD) [PMID 12840015, 24189400, 26344197, 35831314]; HSPA7 (BioGRID) [PMID 32687490, 35831314]; HSPA8 (BioGRID) [PMID 35831314]; HSPA9 (BioGRID) [PMID 26344197]; HSPB1 (IntAct/BioGRID) [PMID 25277244]; HUWE1 (BioGRID) [PMID 25147182]; ICAM1 (BioGRID) [PMID 23463506]; IFI16 (IntAct/BioGRID) [PMID 26496610, 31665637]; IFI44L (HPRD) [PMID 15848144]; IFIT3 (IntAct/BioGRID) [PMID 21642987]; IFNAR1 (BioGRID) [PMID 24075985]; IGF2BP1 (IntAct/BioGRID) [PMID 19029303, 26496610, 35271311]; IGF2BP3 (IntAct/BioGRID) [PMID 22863883, 26496610, 35031058]; IGHMBP2 (IntAct/BioGRID) [PMID 26496610]; IGSF8 (BioGRID) [PMID 23463506].
HNRNPU interacts with IK (BioGRID) [PMID 22939629]; IKBKB (IntAct/BioGRID) [PMID 14743216, 20797629]; IKBKG (IntAct) [PMID 14743216]; IKZF1 (BioGRID) [PMID 35583604]; IKZF3 (BioGRID) [PMID 35583604]; IL7R (BioGRID) [PMID 23151878]; ILF2 (IntAct/BioGRID) [PMID 22863883, 26496610, 35831314]; ILF3 (IntAct/BioGRID) [PMID 26496610, 35271311, 35831314]; INPPL1 (BioGRID) [PMID 19380743]; INS (BioGRID) [PMID 32457219]; IQANK1 (IntAct) [PMID 24502978]; IQGAP1 (BioGRID) [PMID 35831314]; ISG15 (BioGRID) [PMID 16009940]; ITFG1 (BioGRID) [PMID 25437307]; ITGA4 (BioGRID) [PMID 22623428]; ITGA5 (BioGRID) [PMID 22939629]; ITGAL (IntAct/BioGRID) [PMID 30021884]; ITGB4 (BioGRID) [PMID 22939629]; IVNS1ABP (BioGRID) [PMID 23825951]; JPH3 (IntAct) [PMID 32814053]; JUN (IntAct) [PMID 25609649]; KAT2B (BioGRID) [PMID 18710935]; KAT6A (BioGRID) [PMID 36180891]; KAT6B (IntAct) [PMID 30021884]; KCTD9 (BioGRID) [PMID 36055981].
HNRNPU interacts with KDM4B (BioGRID) [PMID 21502505]; KIAA0753 (IntAct/BioGRID) [PMID 30021884]; KIAA2013 (BioGRID) [PMID 22939629]; KIF14 (BioGRID) [PMID 31586073]; KIF20A (BioGRID) [PMID 31586073]; KIF23 (BioGRID) [PMID 31586073]; KPNA1 (BioGRID) [PMID 35271311]; KPNA2 (BioGRID) [PMID 33961781, 35271311, 35831314]; KPNA3 (BioGRID) [PMID 35271311]; KPNA5 (IntAct) [PMID 22810585]; KPNB1 (BioGRID) [PMID 33961781, 35271311]; KRBA2 (BioGRID) [PMID 26496610]; KRI1 (IntAct/BioGRID) [PMID 26496610]; KRR1 (IntAct/BioGRID) [PMID 26496610]; KRT14 (BioGRID) [PMID 22939629]; KRT17 (BioGRID) [PMID 29859926]; KRT18 (BioGRID) [PMID 22863883]; KRT3 (BioGRID) [PMID 22939629]; L1TD1 (IntAct) [PMID 25702638]; LAMP2 (BioGRID) [PMID 22939629]; LAPTM4A (BioGRID) [PMID 22939629]; LARP1 (IntAct/BioGRID) [PMID 26496610]; LARP1B (BioGRID) [PMID 33961781]; LARP7 (BioGRID) [PMID 26725010, 29845934]; LBR (BioGRID) [PMID 22939629].
HNRNPU interacts with LEMD3 (BioGRID) [PMID 35831314]; LGALS3BP (BioGRID) [PMID 23443559]; LGALS9 (BioGRID) [PMID 31995728]; LGR4 (BioGRID) [PMID 24639526]; LIMS1 (BioGRID) [PMID 22939629]; LIN28A (IntAct) [PMID 34816099]; LINC00624 (BioGRID) [PMID 36252997]; LINC02910 (BioGRID) [PMID 33961781]; LMAN1 (BioGRID) [PMID 22939629]; LMNA (BioGRID) [PMID 25948554, 35831314]; LMNB1 (BioGRID) [PMID 35831314]; LMO7 (DIP) [PMID 20080577]; LOXL2 (BioGRID) [PMID 31409639]; LRPPRC (IntAct) [PMID 24502978]; LRRIQ3 (IntAct/BioGRID) [PMID 30021884]; LRRK2 (IntAct) [PMID 31046837]; LSM14A (BioGRID) [PMID 22939629, 35271311]; LTV1 (IntAct/BioGRID) [PMID 26496610, 35271311]; LUC7L3 (BioGRID) [PMID 22939629]; LYAR (IntAct/BioGRID) [PMID 26496610]; MACROD1 (BioGRID) [PMID 25735744]; MACROH2A1 (IntAct) [PMID 24502978]; MAGEA3 (BioGRID) [PMID 31267705]; MAGED2 (BioGRID) [PMID 23443559]; MAGEL2 (BioGRID) [PMID 34265304].
HNRNPU interacts with MAGOH (IntAct/BioGRID) [PMID 23084401]; MAP10 (IntAct/BioGRID) [PMID 30021884]; MAP1LC3A (IntAct/BioGRID) [PMID 20562859, 22963397]; MAP1LC3B (IntAct) [PMID 20562859]; MAP3K14 (IntAct) [PMID 14743216]; MAP4K5 (IntAct/BioGRID) [PMID 30021884]; MAPT (IntAct) [PMID 26269332, 35063084]; MARCKS (BioGRID) [PMID 22939629, 30942445]; MATR3 (BioGRID/HPRD) [PMID 12840015, 26344197, 29511296, 29884807, 35831314]; MAU2 (BioGRID) [PMID 31010829]; MAX (BioGRID) [PMID 19578763]; MBD4 (BioGRID) [PMID 31476572]; MCAT (BioGRID) [PMID 33961781]; MCM2 (BioGRID) [PMID 25963833, 35831314]; MCM4 (BioGRID) [PMID 35831314]; MCM5 (BioGRID) [PMID 22939629, 25963833]; MCM6 (BioGRID) [PMID 35831314]; MCM7 (BioGRID) [PMID 35831314]; MDC1 (BioGRID) [PMID 26344197]; MDM2 (BioGRID) [PMID 24147044, 24798327]; MECOM (BioGRID) [PMID 23858473]; MEPCE (IntAct/BioGRID) [PMID 26496610, 29845934]; METAP1 (IntAct/BioGRID) [PMID 26496610]; METTL14 (IntAct/BioGRID) [PMID 29507755]; METTL3 (IntAct/BioGRID) [PMID 29507755].
HNRNPU interacts with MKI67 (HPRD) [PMID 15848144]; MKRN1 (BioGRID) [PMID 31640799]; MKRN3 (BioGRID) [PMID 34143182]; MLH1 (BioGRID) [PMID 30021884]; MORF4L1 (BioGRID) [PMID 17573780]; MORF4L2 (BioGRID) [PMID 17573780]; MOV10 (BioGRID) [PMID 33961781]; MRE11 (BioGRID) [PMID 22863883]; MRGBP (BioGRID) [PMID 17573780]; MRPL1 (BioGRID) [PMID 33961781]; MRPL10 (BioGRID) [PMID 22939629]; MRPL13 (BioGRID) [PMID 22939629, 33961781]; MRPL15 (BioGRID) [PMID 33961781]; MRPL16 (BioGRID) [PMID 33961781]; MRPL17 (BioGRID) [PMID 33961781]; MRPL2 (BioGRID) [PMID 33961781]; MRPL21 (BioGRID) [PMID 33961781]; MRPL23 (BioGRID) [PMID 22939629]; MRPL24 (BioGRID) [PMID 33961781]; MRPL27 (IntAct/BioGRID) [PMID 26496610, 33961781]; MRPL28 (BioGRID) [PMID 33961781]; MRPL3 (BioGRID) [PMID 33961781]; MRPL30 (BioGRID) [PMID 33961781]; MRPL32 (BioGRID) [PMID 33961781]; MRPL35 (BioGRID) [PMID 33961781].
HNRNPU interacts with MRPL38 (IntAct/BioGRID) [PMID 26496610]; MRPL39 (BioGRID) [PMID 33961781]; MRPL4 (BioGRID) [PMID 33961781]; MRPL40 (BioGRID) [PMID 33961781]; MRPL42 (BioGRID) [PMID 22939629, 33961781]; MRPL44 (BioGRID) [PMID 22939629, 33961781]; MRPL45 (BioGRID) [PMID 33961781]; MRPL46 (IntAct/BioGRID) [PMID 26496610]; MRPL47 (BioGRID) [PMID 33961781]; MRPL48 (BioGRID) [PMID 22939629]; MRPL49 (BioGRID) [PMID 33961781]; MRPL50 (IntAct/BioGRID) [PMID 26496610, 33961781]; MRPL51 (BioGRID) [PMID 22939629]; MRPL52 (BioGRID) [PMID 22939629, 33961781]; MRPL55 (BioGRID) [PMID 33961781]; MRPL57 (BioGRID) [PMID 33961781]; MRPL58 (BioGRID) [PMID 22939629]; MRPL9 (BioGRID) [PMID 33961781]; MRPS10 (BioGRID) [PMID 33961781]; MRPS11 (BioGRID) [PMID 33961781]; MRPS14 (IntAct/BioGRID) [PMID 26496610]; MRPS15 (IntAct/BioGRID) [PMID 26496610]; MRPS16 (BioGRID) [PMID 22939629]; MRPS18B (BioGRID) [PMID 33961781]; MRPS18C (BioGRID) [PMID 33961781].
HNRNPU interacts with MRPS2 (IntAct/BioGRID) [PMID 26496610, 33961781]; MRPS21 (BioGRID) [PMID 33961781]; MRPS22 (BioGRID) [PMID 33961781]; MRPS24 (BioGRID) [PMID 33961781]; MRPS25 (IntAct/BioGRID) [PMID 26496610, 33961781]; MRPS26 (BioGRID) [PMID 33961781]; MRPS27 (IntAct/BioGRID) [PMID 26496610, 33961781]; MRPS28 (BioGRID) [PMID 22939629, 33961781]; MRPS30 (BioGRID) [PMID 33961781]; MRPS31 (BioGRID) [PMID 33961781]; MRPS33 (IntAct/BioGRID) [PMID 26496610, 33961781]; MRPS34 (IntAct/BioGRID) [PMID 22939629, 26496610]; MRPS35 (IntAct/BioGRID) [PMID 26496610, 33961781]; MRPS5 (BioGRID) [PMID 33961781]; MRPS9 (IntAct/BioGRID) [PMID 26496610, 33961781]; MRTO4 (IntAct/BioGRID) [PMID 26496610]; MSH2 (BioGRID) [PMID 35831314]; MTCH1 (BioGRID) [PMID 22939629]; MTCH2 (BioGRID) [PMID 22939629, 27684187]; MTERF3 (BioGRID) [PMID 33961781]; MTF1 (BioGRID) [PMID 28416769]; MUS81 (IntAct/BioGRID) [PMID 26496610]; MYBBP1A (IntAct/BioGRID) [PMID 26496610]; MYC (BioGRID) [PMID 19578763, 29467282, 35013218, 36424410]; MYCN (BioGRID) [PMID 35013218].
HNRNPU interacts with MYH10 (BioGRID) [PMID 35831314]; MYH9 (BioGRID) [PMID 22939629]; MYZAP (HPRD) [PMID 16055720]; NAA16 (IntAct/BioGRID) [PMID 30021884]; NAA40 (BioGRID) [PMID 33916271]; NAP1L1 (IntAct) [PMID 24502978]; NASP (BioGRID) [PMID 35831314]; NAT10 (IntAct/BioGRID) [PMID 26496610]; NBEAL1 (IntAct/BioGRID) [PMID 26496610]; NCAPD2 (BioGRID) [PMID 35831314]; NCAPG (BioGRID) [PMID 35831314]; NCAPH (BioGRID) [PMID 35831314]; NCBP1 (IntAct/BioGRID) [PMID 32960270, 35831314]; NCBP2 (IntAct) [PMID 32960270]; NCBP3 (IntAct) [PMID 32960270]; NCL (BioGRID/HPRD) [PMID 15848144, 27049334, 35831314]; NCSTN (BioGRID) [PMID 22939629]; NDN (IntAct/BioGRID/HPRD) [PMID 11813259, 32529326]; NDRG1 (IntAct/BioGRID/HPRD) [PMID 17220478]; NEDD1 (BioGRID) [PMID 23443559]; NEDD4 (BioGRID/HPRD) [PMID 16055720]; NEDD8 (IntAct/BioGRID) [PMID 21145461]; NELFB (BioGRID) [PMID 22863883]; NEPRO (IntAct/BioGRID) [PMID 26496610]; NFIA (BioGRID) [PMID 22939629].
HNRNPU interacts with NFKB1 (IntAct) [PMID 25609649]; NFKB2 (IntAct) [PMID 14743216]; NFKBIA (BioGRID) [PMID 20797629]; NFKBIB (IntAct) [PMID 14743216]; NFX1 (BioGRID) [PMID 17267499]; NGRN (BioGRID) [PMID 33961781]; NIP7 (IntAct/BioGRID) [PMID 26496610]; NIPSNAP2 (BioGRID) [PMID 31536960]; NKRF (IntAct/BioGRID) [PMID 26496610]; NLGN1 (IntAct) [PMID 24502978]; NLRP7 (BioGRID) [PMID 33838681]; NMI (BioGRID) [PMID 35831314]; NMT1 (BioGRID) [PMID 22863883]; NOA1 (BioGRID) [PMID 33961781]; NOC2L (IntAct/BioGRID) [PMID 26496610]; NOC3L (IntAct/BioGRID) [PMID 26496610]; NOL6 (IntAct/BioGRID) [PMID 26496610]; NOLC1 (IntAct/HPRD) [PMID 15848144, 24502978]; NONO (BioGRID/HPRD) [PMID 15848144, 22939629]; NOP2 (IntAct/BioGRID/HPRD) [PMID 15848144, 22939629, 26496610]; NOP56 (IntAct/BioGRID) [PMID 12777385, 26496610]; NOP58 (IntAct/BioGRID) [PMID 22939629, 26496610]; NPM1 (IntAct/DIP/BioGRID/HPRD) [PMID 15848144, 18212063, 20080577, 20431927, 22939629, 24502978 and 1 more]; NPM3 (IntAct/BioGRID) [PMID 26496610]; NR2C2 (BioGRID) [PMID 30463901].
HNRNPU interacts with NR3C1 (BioGRID/HPRD) [PMID 9353307]; NR5A1 (IntAct) [PMID 24635384]; NSD2 (BioGRID) [PMID 31248990]; NSRP1 (BioGRID) [PMID 35831314]; NSUN5P2 (IntAct) [PMID 24502978]; NT5C1A (IntAct/BioGRID) [PMID 30021884]; NTRK1 (BioGRID) [PMID 25921289]; NUDCD2 (BioGRID) [PMID 32665550]; NUDT21 (HPRD) [PMID 16055720]; NUP153 (BioGRID) [PMID 33961781, 35271311]; NUP205 (IntAct) [PMID 24502978]; NUP50 (BioGRID) [PMID 35271311]; NVL (IntAct/BioGRID) [PMID 26496610]; NXF1 (IntAct) [PMID 18596238]; OASL (IntAct/BioGRID) [PMID 30833792]; OBSL1 (BioGRID) [PMID 24711643]; ODF2 (IntAct) [PMID 35709258]; OTUD6B (IntAct/BioGRID) [PMID 30021884]; P4HB (BioGRID) [PMID 35831314]; PABPC1 (BioGRID) [PMID 22939629, 35831314]; PABPC4 (IntAct/BioGRID) [PMID 26496610, 35831314]; PABPN1 (BioGRID) [PMID 35831314]; PAGE4 (BioGRID) [PMID 32698014]; PAK4 (IntAct) [PMID 29100370]; PAN2 (BioGRID) [PMID 23398456].
HNRNPU interacts with PARP1 (HPRD) [PMID 15848144]; PAX4 (IntAct/BioGRID) [PMID 30021884]; PCBP1 (BioGRID) [PMID 27684187]; PCDH7 (BioGRID) [PMID 22939629]; PCDHA2 (BioGRID) [PMID 22939629]; PDCD10 (BioGRID) [PMID 35831314]; PDCD11 (IntAct/BioGRID) [PMID 26496610]; PDCD4 (BioGRID) [PMID 35831314]; PDCD6 (BioGRID) [PMID 26344197]; PDHA2 (BioGRID) [PMID 22939629]; PFKL (BioGRID/HPRD) [PMID 12840015, 35831314]; PGR (IntAct) [PMID 33846359]; PGRMC1 (BioGRID) [PMID 22939629]; PHB1 (BioGRID) [PMID 27025967]; PHF14 (IntAct/BioGRID) [PMID 26496610]; PHF6 (BioGRID) [PMID 22720776]; PHF8 (IntAct/BioGRID) [PMID 26496610]; PIAS1 (BioGRID/HPRD) [PMID 15848144, 34537242]; PIH1D1 (BioGRID) [PMID 28515276]; PIN1 (BioGRID) [PMID 16055720]; PINK1 (BioGRID) [PMID 31300519]; PITX2 (IntAct) [PMID 19174163]; PKN3 (IntAct/BioGRID) [PMID 26496610]; PLCG1 (DIP) [PMID 7831290]; PLCH2 (IntAct/BioGRID) [PMID 30021884].